Disease: developmental and epileptic encephalopathy 27
Species: Homo sapiens
Database: Alliance of Genome Resources disease annotations
Description: A developmental and epileptic encephalopathy characterized by early onset seizures, delayed psychomotor development and intellectual disability with variable severity that has material basis in heterozygous mutation in the GRIN2B gene on chromosome 12p12.
Identifier: DOID:0080444
Synonyms: DEE27; early infantile epileptic encephalopathy 27; EIEE27
Parent terms: is a early infantile epileptic encephalopathy; is a autosomal dominant disease; is a developmental and epileptic encephalopathy
Evidence codes: IAGP association of genotype and phenotype

Associated genes (1):
- GRIN2B (glutamate ionotropic receptor NMDA type subunit 2B): implicated, IAGP
